# sterol esterase activity (GO:0004771)

Organism: Mus musculus
Source: miEAA, GO Annotations indirect mature

microRNAs (5):
- mmu-miR-1896
- mmu-miR-24-3p
- mmu-miR-298-5p
- mmu-miR-324-3p
- mmu-miR-709
